FBXL19 (F-box and leucine rich repeat protein 19)
Homo sapiens, ChEA3 tissue library, all tissues

Content: genes co-expressed with the factor in samples of this tissue

Co-expressed genes (300):
KHSRP, SCAF1, NACC1, MAZ, TRIM28, U2AF2, INTS1, PRRC2A, CARM1, TAOK2, STRN4, PRR12, EEF2, SF3A2, LMNB2, MTA1, SCRIB, ATXN7L3, PTBP1, HNRNPL, ERF, SENP3, ATXN2L, SBF1, NELFB,
SPINDOC, BTBD2, DCAF15, HNRNPUL1, ZNF768, CHERP, REXO1, UPF1, HCFC1, FBRSL1, BAG6, NEURL4, SMG5, ILF3, CENPB, ZC3H7B, ZNF865, POLRMT, KDM5C, DVL1, ZBTB12, SYMPK, SREBF2, TCF3, PTPA,
AP3D1, CIC, TRAF7, RAC3, KLF16, NCOR2, CTB-50L17.10, CCAR2, SLC4A2, ZNF598, PRPF19, CLUH, GATAD2A, AKT1, RAVER1, INCENP, PPP6R1, RANGAP1, PHRF1, VARS1, MYBBP1A, UBE2M, DHX37, PRKCSH, CNOT3,
TMEM259, CSNK1G2, CAPN15, GNB2, MOGS, GANAB, KLC2, UBA1, EIF4G1, RCC2, RNF40, SETD1A, INPPL1, MLLT1, ATAD3A, H2AX, SNRNP70, ATN1, SMARCD1, CEP170B, ANAPC2, EIF3B, IRF2BP1, CPSF1, GSK3A,
GTF3C1, PES1, PBX2, LRFN4, FSCN1, GIT1, PRRC2B, PTMS, LONP1, YBX1, ZNF787, LMNB1, HIRA, CSNK1E, MBD3, HDGF, PCNX3, POLD1, GCN1, TNPO2, ARFGAP1, ZNF316, LLGL1, APH1A, ADGRL1,
SYNGAP1, CDC42BPB, EPHB4, PKD1P1, DAZAP1, ACIN1, H1-10, B4GALT2, PTPN23, B4GALNT4, SEPTIN9, FBRS, BCAR1, ALYREF, DDX54, CAD, RAB35, GNB1, UBTF, UBQLN4, IRAK1, MEGF8, ANKRD52, CDK16, LZTS2,
PPP1R9B, ZNF777, MINK1, PSMD3, AKT1S1, NT5DC2, THOP1, NOP9, PKN1, TMEM250, TNRC18, UBE2S, GIPC1, PPP1R14B, SMARCA4, WIZ, ZNF205, TAF15, SART1, SSRP1, SMPD4, PIK3R2, ATP13A2, PPP1R12C, CHD4,
XAB2, ARF3, USP5, RAI1, SRCAP, SIN3B, POM121, NCLN, FKBP4, PIEZO1, TKT, LRP3, CHTF18, PPFIA3, POLR2A, MAP2K2, TOMM40, RNF187, NDOR1, DNM2, SMARCD2, REPIN1, STK11, SRRT, SF1,
PRPF8, ZNF282, OGFR, SZRD1, EPN1, PLCG1, RP11-958N24.1, AGAP3, PELP1, SH3GLB2, LRRC45, BSG, BLTP2, SLC2A4RG, EHMT2, ABL1, E2F1, PPP5C, TTYH3, PLXNA1, PNPLA6, CLASRP, SELENON, PIP5K1C, AGRN,
ACAP3, INF2, CLPTM1, MTA2, SUPT5H, LSM14B, NLGN2, ZMYND19, DOT1L, INO80E, KMT2B, EIF3C, WDR5, FUS, TMEM132A, PLXNB2, SLC27A4, PLCB3, DAPK3, SKI, LRRC59, FAM168B, SUPT6H, BAX, NOC2L,
PLEKHM2, TTLL12, DGKZ, ACTN4, ZMIZ2, TBC1D9B, TMEM63B, CNOT12, RPS6KA4, SRRM2, KIFC1, CIZ1, DNAJC5, DUS1L, RUSF1, CALM3, CLCN7, AXIN1, SGSM2, ZDHHC8, MED25, HNRNPAB, GLYR1, LARP1, TELO2,
BCL9L, DYNLL2, USP19, MAP3K10, TAF1C, MEN1, SDF4, FBXL6, EIF4H, PRMT1, TBC1D10B, LMTK3, GRINA, COL18A1, TMEM184B, BCR, DVL3, SACK1H, ATP13A1, SLC1A5, ATP6V0C, AKAP8L, MGAT4B, PTOV1, KIF26A
